# Spen (spen family transcription repressor)

Organism: Mus musculus
Source: ChIP-Atlas target genes
Method: ChIP-seq peaks within 1 kb of the transcription start site, averaged over public experiments; at most 1,000 genes are listed

Genes ranked by mean peak score (34):
Asmt, Oasl1, Vmn2r4, Sspn, Crebzf, Spata31e2, Clcn4, Tmem267, Zfp978, Sfi1, Fmo4, Dux, Alyreffm9, Alyreffm4, Mfap2, Plekhg1, Commd1, Naf1, Zfp268, Gm2237, 1600014C10Rik, H2al1k, Zfp998, Fau, Zfp988,
Alyreffm8, Alyreffm7, Alyreffm6, Ttc14, Alyreffm5, Zfp982, Rps29, Speer4f2, Ap1g1
